Organism: Homo sapiens
Source: Gene Ontology annotations
Aspect: biological process
Evidence codes: IMP mutant phenotype

Genes annotated directly (1):
- SERPINE1 (serpin family E member 1): involved in, IMP PMID:19916862

GO term: positive regulation of leukotriene production involved in inflammatory response
Any process that increases the rate, frequency or extent of the synthesis or release of any leukotriene following a stimulus as part of an inflammatory response.
Identifier: GO:0035491
Parent terms: is a regulation of leukotriene production involved in inflammatory response; is a positive regulation of inflammatory response; is a positive regulation of multicellular organismal process
Regulates: positively regulates leukotriene production involved in inflammatory response
